Organism: Homo sapiens
Source: ChEA3 tissue library, cervix
Content: genes co-expressed with the factor in samples of this tissue

Co-expressed genes (300):
PCGF3 ZNF337 ETNK2 HOXB4 NOS2 RP1-152L7.5 CSPG4P10 CSNK1G1 RAB6C-AS1 PAX9 IGKV2D-28 RGS5 PDPR RP13-726E6.2 TEX21P ANKRD20A17P SDHAP1 SEPTIN14P19 AC097374.2 SBSN IGKV2-30 SEC16B AF011889.5 ZNF512 TP53TG3D
CD27 RAB28P5 EDN3 ADGRF5 RP11-611O2.3 ERICH3 GNRHR ALDH3B2 RP11-419C5.2 NRXN2 NKD1 ENO4 RP11-574K11.31 AC244489.1 TBC1D14 RP11-1277A3.2 AGAP9 RP11-478C6.2 FAM91A3P RFX4 STAB2 IGKC ENHO AGAP10P CH17-13I23.3
XX-CR54.1 TRIOBP TMEM191A RASA4CP NRG2 TBC1D26 KRT1 NBPF1 MOCS1 RP11-495P10.10 ADIRF SLC35F4 RP11-236F9.2 IGKV1-6 BP-2189O9.2 FREM1 UGT2B7 HMGN2P35 KLRA1P SMIM10L2A ADAMTS19 CCL27 ADAD2 MIPEPP3 WEE2
CCL14 RP11-50E11.2 AC092835.2 THBS4 ERICH6 RP11-353N4.5 AC093724.2 CILP AC010547.9 TNNI3K HCG27 NKAPP1 IGKJ3 RTL1 DSG1 AC009120.3 RPL23AP34 TMC3 SMURF2P1 CDR1 RP11-949J7.8 CYP4F25P NRXN1 KCNJ10 CTD-2666L21.1
TPBGL CRNN FAM90A1 RP11-206L10.8 PFN1P6 SSPOP CCDC196 SPDYE18 AL365273.1 TMEM191B TPTE2P1 SPTLC1P1 KCNIP4 TMEM132C TDH BBOF1 ZNF705EP GJB4 TUBA3D OR2A20P OR5BK1P MUC3A RP11-1223D19.2 C1QTNF9 CSPG4P11
PFN1P8 MUCL3 RP11-453E17.3 BP-2171C21.2 CDRT15 RP11-96C23.11 DES MFAP3L RP11-17M15.2 ST6GALNAC6 CFAP47 RP11-141C7.2 STRIP1 GJA5 RP11-23J9.7 RP11-508N22.9 CSNK2A3 PLAC9 PFN1P10 RP11-74M13.5 CALML3 CTC-250P20.2 CTD-2547E10.6 GASK1A FIGNL2
RAB44 CTB-16J4.1 FAM90A2P RP11-119D9.4 MRPL35P3 FAM3D SAA1 AC131097.4 UBE2Q2P16 STARD5 KRTDAP RP11-204M4.2 VSTM2A FAM86HP AC130709.1 RP11-574E24.3 RP11-553K23.2 RFLNA RP11-266K4.1 REP15 TET1 NUS1P2 GUCY2C ADH1C LCE3D
OR2A1 PRAC2 IDSP1 SIGLEC6 IGKJ1 ENPP7P4 NBPF12 GLUD1P2 PDZK1P1 SHISA6 AC005779.2 LINC03124 RP11-15B24.3 ADH1A CTD-2104P17.1 ABHD16A CYP4F29P RP11-182J1.14 TAS2R12P RP13-33H18.1 FLG RP11-144C15.1 TRGV2 TRGV1 HEATR4
RP11-166N6.3 PFN1P4 RP11-81A22.5 SYT14P1 RPL13P6 AC007875.2 PLGLB2 RP11-73B2.6 AC016582.2 IGKJ2 MUC22 RP11-369J21.13 TSSK1B RP11-1280N14.3 GUCY1A2 PKHD1L1 MYCN DEFB109D ANTXRLP1 SCAMP1 ZFP90 RP11-403P17.5 RP11-123K3.4 SAA2-SAA4 RP11-885B4.2
RP11-848G14.2 HMGN2P15 RPSAP41 IQUB RP11-65B7.2 CFAP99 PRSS51 GPR146 RFPL1 IGKJ4 OR52V1P RP11-848P1.9 GRIFIN GCSHP3 LDC1P CADM3 CTD-2313N18.7 RP11-301M17.1 KRT4 ZNF727 RIMBP2 AC096579.13 RASA4DP H3-7 DEFB109A
YWHAEP7 CA3 RP11-113C12.4 HMGB1P35 RSU1P3 PNOC RP11-124L9.6 PRR13P1 ZNF705A ACTG2 OR2C3 BMS1P21 LMOD1 FOXD3 CSPG4P5 RP11-686G8.1 RP11-231C14.6 CLDN34 SIGLEC17P AP002884.2 NTF3 IGF2 CYP4F24P MGAM2 UBE2Q2P6
ACOT6 ITLN2 XKR7 PRSS44P OR5BT1P AC023908.1 PFN1P3 RPS3AP34 RBBP4P2 PRSS2 RP11-404P21.9 CYP2G1P TMEM238L AC055876.1 GPR79P RP11-613H2.1 ACR RP11-844P9.2 SPDYE15 HCG22 RP11-522B15.6 RNF186 UGT2A3 H3P4 REG3A

Transcription factor: HOXB3 (homeobox B3)
